Organism: Homo sapiens
Source: Enrichr library PFOCR Pathways 2023
Set type: genes read from a pathway figure of a published paper
Resource: https://pfocr.wikipathways.org/

Genes (19):
EPOR IL6R GDF15 JAK2 TWSG1 BMP6 STAT3 TFR2 SMAD7 SMAD5 ERFE SMAD6 BAMBI SMAD1 JAK1 SMAD4 HFE EPO TMPRSS6

Gene set: PMC6958404 F1
Study: PMC6958404
